# oligosaccharide biosynthetic process

Organism: Mus musculus
Source: Gene Ontology annotations
Aspect: biological process
Evidence codes: IBA biological aspect of ancestor; IDA direct assay; IEA electronic annotation; IMP mutant phenotype; ISO sequence orthology

The chemical reactions and pathways resulting in the formation of oligosaccharides, molecules with between two and (about) 20 monosaccharide residues connected by glycosidic linkages.

Genes annotated directly (16):
- Abo (ABO, alpha 1-3-N-acetylgalactosaminyltransferase and alpha 1-3-galactosyltransferase): involved in, IDA PMID:11278752
- B3galnt1 (UDP-GalNAc:betaGlcNAc beta 1,3-galactosaminyltransferase, polypeptide 1): acts upstream of or within, IDA PMID:9417047 | involved in, IBA
- B3galt1 (UDP-Gal:betaGlcNAc beta 1,3-galactosyltransferase, polypeptide 1): acts upstream of or within, IDA PMID:9417047 | involved in, IBA; ISO
- B3galt2 (UDP-Gal:betaGlcNAc beta 1,3-galactosyltransferase, polypeptide 2): acts upstream of or within, IDA PMID:9417047
- B4galt1 (UDP-Gal:betaGlcNAc beta 1,4- galactosyltransferase, polypeptide 1): acts upstream of or within, IDA PMID:9813328 | involved in, IEA; ISO
- Fut1 (fucosyltransferase 1): involved in, IMP PMID:11713270
- Fut2 (fucosyltransferase 2): involved in, IDA PMID:11323419
- Fut2b (fucosyltransferase 2B): involved in, IDA PMID:11323419
- Fut9 (fucosyltransferase 9): involved in, IMP (part of N-glycan processing) PMID:23986452; IEA
- Mgat2 (mannoside acetylglucosaminyltransferase 2): involved in, IEA
- Mpdu1 (mannose-P-dolichol utilization defect 1): involved in, IBA; ISO
- St3gal2 (ST3 beta-galactoside alpha-2,3-sialyltransferase 2): involved in, IEA; ISO
- St3gal4 (ST3 beta-galactoside alpha-2,3-sialyltransferase 4): involved in, IEA; ISO
- St6galnac1 (ST6 (alpha-N-acetyl-neuraminyl-2,3-beta-galactosyl-1,3)-N-acetylgalactosaminide alpha-2,6-sialyltransferase 1): acts upstream of or within, IDA PMID:10788794 | involved in, IBA
- St6galnac5 (ST6 (alpha-N-acetyl-neuraminyl-2,3-beta-galactosyl-1,3)-N-acetylgalactosaminide alpha-2,6-sialyltransferase 5): involved in, IDA PMID:12668675
- St6galnac6 (ST6 (alpha-N-acetyl-neuraminyl-2,3-beta-galactosyl-1,3)-N-acetylgalactosaminide alpha-2,6-sialyltransferase 6): involved in, IDA (causally upstream of cell-cell recognition) PMID:12668675

Further genes annotated to more specific terms (1):
Lalba

Identifier: GO:0009312
Synonyms: oligosaccharide anabolism; oligosaccharide biosynthesis; oligosaccharide formation; oligosaccharide synthesis
Parent terms: is a oligosaccharide metabolic process; is a carbohydrate biosynthetic process
Child terms with annotated genes: disaccharide biosynthetic process (2)
